Organism: Saccharomyces cerevisiae S288C
Source: Gene Ontology annotations
Aspect: cellular component
Evidence codes: IBA biological aspect of ancestor; IDA direct assay; IEA electronic annotation; IPI physical interaction

Genes annotated directly (7):
- SDH3 (succinate dehydrogenase cytochrome b subunit SDH3): part of, IDA PMID:22152483
- TIM10 (protein transporter TIM10): part of, IPI PMID:10648604; IBA
- TIM12 (Tim12p): part of, IPI PMID:10648604; IDA PMID:9495346; IBA
- TIM18 (Tim18p): part of, IDA PMID:10637294; IDA PMID:10648604; IPI PMID:10648604; IBA
- TIM22 (translocation channel protein TIM22): part of, IDA PMID:10637294; IDA PMID:10648604; IPI PMID:10648604; IEA; 1 more
- TIM54 (Tim22-complex subunit TIM54): part of, IDA PMID:10637294; IDA PMID:10648604; IPI PMID:10648604; IBA
- TIM9 (protein transporter TIM9): part of, IPI PMID:10648604; IDA PMID:9495346

GO term: TIM22 mitochondrial import inner membrane insertion complex
A multi-subunit complex embedded in the mitochondrial inner membrane that mediates the inner membrane insertion of multi-transmembrane spanning proteins that contain internal targeting elements. In yeast cells, TIM22 is a 300-kDa complex, consisting of four membrane integral subunits, Tim22, Tim54, Tim18 and Sdh3, and a peripheral chaperone complex consisting of the small TIM proteins, Tim9-Tim10-Tim12.
Identifier: GO:0042721
Synonyms: mitochondrial inner membrane protein insertion complex; Tim22 complex
Parent terms: is a inner mitochondrial membrane protein complex
